9-(4'-aminophenyl)-9H-pyrido(3,4-b)indole
Homo sapiens, Harmonizome dataset CTD Gene-Chemical Interactions

Link: http://ctdbase.org/detail.go?type=chem&acc=C421010
Set type: chemical
Association: gene-chemical associations by manual literature curation
Measurement: association by literature curation

Genes (9):
CYP1A1 CYP1A2 CYP1B1 CYP2B6 CYP2D6 CYP2E1 CYP3A4 NAT1 NAT2
